# aspartate-tRNA ligase activity (GO:0004815)

Organism: Mus musculus
Source: miEAA, GO Annotations indirect mature

microRNAs (12):
- mmu-miR-665-3p
- mmu-miR-1934-5p
- mmu-miR-10b-5p
- mmu-miR-804
- mmu-miR-5135
- mmu-miR-3082-5p
- mmu-miR-339-5p
- mmu-miR-3089-5p
- mmu-miR-1195
- mmu-miR-759
- mmu-miR-139-5p
- mmu-miR-10a-5p
